GO term: stalled ribosome sensor activity
Species: Rattus norvegicus
Database: Gene Ontology annotations
Description: A molecule that recognizes stalled ribosomes and initiates a signaling response.
Identifier: GO:0170011
Parent terms: is a molecular sensor activity
Aspect: molecular function
Evidence codes: IBA biological aspect of ancestor; IEA electronic annotation; ISO sequence orthology

Genes annotated directly (4):
- Gcn1 (GCN1 activator of EIF2AK4): enables, IEA; ISO
- Map3k20 (mitogen-activated protein kinase kinase kinase 20): enables, ISO
- Pelo (pelota mRNA surveillance and ribosome rescue factor): enables, IBA; IEA; ISO
- Zfp598 (zinc finger protein 598): enables, ISO
